microRNA set: mir-602
Organism: Homo sapiens
Source: miEAA, miRBase Family precursor

microRNAs (1):
- hsa-mir-602
